# long-chain fatty acyl-CoA binding

Organism: Bos taurus
Source: Gene Ontology annotations
Aspect: molecular function
Evidence codes: IEA electronic annotation

Binding to a long-chain fatty acyl-CoA, any derivative of coenzyme A in which the sulfhydryl group is in a thioester linkage with a long-chain fatty-acyl group. A long-chain fatty acid has an aliphatic tail containing 13 to 22 carbons.

Genes annotated directly (3):
- FABP1 (fatty acid binding protein 1): enables, IEA
- LOC100297709 (patatin-like phospholipase domain containing 3): enables, IEA
- PNPLA3 (patatin like domain 3, 1-acylglycerol-3-phosphate O-acyltransferase): enables, IEA

Identifier: GO:0036042
Synonyms: long-chain fatty acyl-coenyme A binding
Parent terms: is a fatty-acyl-CoA binding
